Organism: Homo sapiens
Source: DoRothEA
Confidence scale: A (highest, curated) to E (lowest, predicted from motifs or co-expression)

Confidence C, positive mode of regulation (79):
ABCA4, ABLIM1, ADGRF1, AFAP1, ALCAM, ALK, ARHGAP32, ARHGEF4, ATP8B1, CALML3, CAST, CCDC12, CDCP1, CDH1, CLDN4, CTNNBIP1, CUEDC1, DENND2B, EHF, EPB41L1, ESYT2, ETV6, EVL, EXPH5, FAT2,
FBLN2, GDPD5, GRAMD2B, GSN, HSPB1, IQSEC1, ITGB6, KIAA1217, LAD1, LIMCH1, LIMK2, LIPH, LPP, MACF1, MAL2, MAP4K4, MARK2, MECOM, MID1, MIDEAS, MYO5B, NCEH1, NHSL3, OSBPL3, PACSIN2,
PCNX2, PKP1, PLB1, PLEKHA7, RBM47, RP1, SCEL, SCNN1A, SGMS1, SHANK2, SIPA1L3, SLC12A8, SLC22A23, SLC35F2, SLC3A2, SLC44A3, SLCO3A1, SPIDR, SPINT2, ST14, SULT2B1, TAF1B, TGFA, TIAM2, TMC1,
TNS3, UMODL1, WWC1, ZNF608

Transcription factor: GRHL2 (grainyhead like transcription factor 2)
